Organism: Rattus norvegicus
Source: miEAA, miRWalk GO mature

microRNAs (11):
rno-let-7a-5p rno-let-7d-5p rno-let-7e rno-let-7e-5p rno-miR-146a-5p rno-miR-30a-5p rno-miR-30b-5p rno-miR-30c-5p rno-miR-30d-5p rno-miR-30e-5p rno-miR-494-3p

microRNA set: GO0048662 negative regulation of smooth muscle cell proliferation
